Organism: Homo sapiens
Source: MSigDB 2026.2.Hs, GO biological process

Members (5):
- BMP10 (bone morphogenetic protein 10)
- NOG (noggin)
- MYH6 (myosin heavy chain 6)
- ENG (endoglin)
- PROX1 (prospero homeobox 1)

Set: GOBP_ATRIAL_CARDIAC_MUSCLE_TISSUE_MORPHOGENESIS
atrial cardiac muscle tissue morphogenesis
Exact source: GO:0055009
